E2F1 (E2F transcription factor 1) (part 3 of 4)
Homo sapiens, TFLink, small-scale evidence

Targets, continued:
- CUX1: chromatin immunoprecipitation assay, inferred by curator [GTRD, PAZAR, ReMap, TRRUST]; PMID 29126285, 18347061, 18971253, 27924024, 29087512
- FZD1: chromatin immunoprecipitation assay, inferred by curator [GTRD, ReMap, TRRUST]; PMID 29126285, 23806799, 27924024, 29087512, 20051274
- NDUFC1: chromatin immunoprecipitation assay, inferred by curator [GTRD, ReMap, TRED]; PMID 29126285, 27924024, 17202159
- STARD13: chromatin immunoprecipitation assay, inferred by curator [GTRD, ReMap, TRED]; PMID 29126285, 27924024, 17202159
- KDR: chromatin immunoprecipitation assay, inferred by curator [GTRD, ORegAnno, PAZAR, TFactS_via_DoRothea, TRRUST]; PMID 20516113, 26578589, 22761861, 18971253, 27924024, 29087512
- SIAH1: chromatin immunoprecipitation assay, inferred by curator [GTRD, ReMap, TFactS_via_DoRothea]; PMID 22761861, 29126285, 27924024, 18627426
- EXOSC9: chromatin immunoprecipitation assay, inferred by curator [GTRD, ReMap, TRED]; PMID 29126285, 27924024, 17202159
- PWWP3A: chromatin immunoprecipitation assay, inferred by curator [GTRD, ORegAnno, PAZAR, ReMap, TRED]; PMID 29126285, 26578589, 18971253, 27924024, 17202159
- CZIB: chromatin immunoprecipitation assay, inferred by curator [GTRD, ReMap, TRED]; PMID 29126285, 27924024, 17202159
- FMN2: chromatin immunoprecipitation assay, inferred by curator [GTRD, TRRUST]; PMID 27924024, 29087512, 23839046
- PTPN6: chromatin immunoprecipitation assay, inferred by curator [GTRD, ReMap, TRED]; PMID 29126285, 27924024, 17202159
- DTL: chromatin immunoprecipitation assay, inferred by curator [GTRD, ReMap, TFactS_via_DoRothea]; PMID 18213392, 22761861, 29126285, 27924024
- NTNG2: chromatin immunoprecipitation assay, inferred by curator [GTRD, ORegAnno, PAZAR, TRED]; PMID 17202159, 18971253, 27924024, 26578589
- ODAD2: chromatin immunoprecipitation assay, inferred by curator [GTRD, ReMap, TRED]; PMID 29126285, 27924024, 17202159
- WDR45: chromatin immunoprecipitation assay, inferred by curator [GTRD, ReMap, TRED]; PMID 29126285, 27924024, 17202159
- TRIP12: chromatin immunoprecipitation assay, inferred by curator [GTRD, TRED]; PMID 27924024, 17202159
- MT1G: chromatin immunoprecipitation assay, inferred by curator [GTRD, HTRI, TFactS_via_DoRothea, TRRUST]; PMID 22761861, 27924024, 15735762, 29087512, 22900683
- ARL10: chromatin immunoprecipitation assay, inferred by curator [GTRD, ORegAnno, PAZAR, TRED]; PMID 17202159, 18971253, 27924024, 26578589
- FAM107B: chromatin immunoprecipitation assay, inferred by curator [GTRD, TRED]; PMID 27924024, 17202159
- RASGEF1B (RasGEF domain family member 1B): chromatin immunoprecipitation assay, inferred by curator [GTRD, ORegAnno, PAZAR, ReMap, TRRUST]; PMID 18396012, 29126285, 26578589, 18971253, 27924024, 29087512
- POLA1: chromatin immunoprecipitation assay, inferred by curator [GTRD, ReMap, TFactS_via_DoRothea]; PMID 22761861, 7929342, 29126285, 27924024
- MRPL3: chromatin immunoprecipitation assay, inferred by curator [GTRD, ReMap, TRED]; PMID 29126285, 27924024, 17202159
- KIF24 (kinesin family member 24): inferred by curator [ORegAnno, PAZAR, TRED]; PMID 17202159, 18971253, 26578589
- BCL2: chromatin immunoprecipitation assay, electrophoretic mobility shift assay, inferred by curator [GTRD, HTRI, ReMap, TRRUST]; PMID 11559537, 29126285, 12679318, 27924024, 29087512, 22900683
- CELF1 (CUGBP Elav-like family member 1): chromatin immunoprecipitation assay, inferred by curator [GTRD, ORegAnno, PAZAR, ReMap, TRED]; PMID 29126285, 26578589, 18971253, 27924024, 17202159
- IFT80: chromatin immunoprecipitation assay, inferred by curator [GTRD, ORegAnno, PAZAR, ReMap, TRED]; PMID 29126285, 26578589, 18971253, 27924024, 17202159
- CDC25A: chromatin immunoprecipitation assay, inferred by curator [GTRD, ORegAnno, PAZAR, ReMap, TFactS_via_DoRothea, TRED]; PMID 11799067, 29126285, 26578589, 22761861, 18971253, 27924024 and 1 more
- CDC45: chromatin immunoprecipitation assay, inferred by curator [GTRD, ReMap, TFactS_via_DoRothea, TRED]; PMID 29126285, 10692433, 22761861, 27924024, 17202159
- DDO: chromatin immunoprecipitation assay, inferred by curator [GTRD, TRED]; PMID 27924024, 17202159
- SNTB2: chromatin immunoprecipitation assay, inferred by curator [GTRD, ORegAnno, PAZAR, ReMap, TRED]; PMID 29126285, 26578589, 18971253, 27924024, 17202159
- SLC16A14: chromatin immunoprecipitation assay, inferred by curator [GTRD, TRED]; PMID 27924024, 17202159
- ZNF614: chromatin immunoprecipitation assay, inferred by curator [GTRD, TRED]; PMID 27924024, 17202159
- SLC26A7: inferred by curator [TRED]; PMID 17202159
- POLE2: chromatin immunoprecipitation assay, inferred by curator [GTRD, ReMap, TFactS_via_DoRothea, TRED]; PMID 29126285, 11433027, 22761861, 27924024, 17202159
- ANKRD16: chromatin immunoprecipitation assay, inferred by curator [GTRD, ORegAnno, PAZAR, ReMap, TRED]; PMID 29126285, 26578589, 18971253, 27924024, 17202159
- RELT: chromatin immunoprecipitation assay, inferred by curator [GTRD, ReMap, TRED]; PMID 29126285, 27924024, 17202159
- SLC43A2: chromatin immunoprecipitation assay, inferred by curator [GTRD, ReMap, TRED]; PMID 29126285, 27924024, 17202159
- ZNF350: chromatin immunoprecipitation assay, inferred by curator [GTRD, ORegAnno, PAZAR, TFactS_via_DoRothea, TRRUST]; PMID 20713352, 26578589, 22761861, 18971253, 27924024, 22768064 and 1 more
- FEN1: chromatin immunoprecipitation assay, inferred by curator [GTRD, ReMap, TRED]; PMID 29126285, 27924024, 17202159
- AASDHPPT: chromatin immunoprecipitation assay, inferred by curator [GTRD, TRED]; PMID 27924024, 17202159
- PTPRU: chromatin immunoprecipitation assay, inferred by curator [GTRD, ReMap, TRRUST]; PMID 18644370, 29087512, 29126285, 27924024
- FBLIM1: chromatin immunoprecipitation assay, inferred by curator [GTRD, TRED]; PMID 27924024, 17202159
- CASR: chromatin immunoprecipitation assay, inferred by curator [ORegAnno, PAZAR, ReMap, TRED]; PMID 29126285, 17202159, 18971253, 26578589
- WAPL: chromatin immunoprecipitation assay, inferred by curator [GTRD, ReMap, TRED]; PMID 29126285, 27924024, 17202159
- CYC1: chromatin immunoprecipitation assay, inferred by curator [GTRD, ReMap, TRED]; PMID 29126285, 27924024, 17202159
- MYH6: inferred by curator [TRED]; PMID 17202159
- B4GALT1: chromatin immunoprecipitation assay, inferred by curator [GTRD, ORegAnno, PAZAR, ReMap, TFactS_via_DoRothea]; PMID 29126285, 26578589, 22761861, 18971253, 27924024, 20538716
- SP3: chromatin immunoprecipitation assay, inferred by curator [GTRD, ORegAnno, PAZAR, ReMap, TFactS_via_DoRothea]; PMID 29126285, 26578589, 22761861, 18342022, 18971253, 27924024
- CHEK1: chromatin immunoprecipitation assay, inferred by curator [GTRD, TRRUST]; PMID 18660752, 29087512, 27924024
- VPS4A: chromatin immunoprecipitation assay, inferred by curator [GTRD, ReMap, TRED]; PMID 29126285, 27924024, 17202159
- UPF3B (UPF3B regulator of nonsense mediated mRNA decay): chromatin immunoprecipitation assay, inferred by curator [GTRD, ReMap, TRED]; PMID 29126285, 27924024, 17202159
- PLK3: chromatin immunoprecipitation assay, inferred by curator [GTRD, ReMap, TFactS_via_DoRothea]; PMID 22761861, 18439978, 29126285, 27924024
- TERB2: inferred by curator [TRED]; PMID 17202159
- DBF4: chromatin immunoprecipitation assay, electrophoretic mobility shift assay, inferred by curator [GTRD, HTRI, ReMap, TFactS_via_DoRothea, TRED, TRRUST]; PMID 29126285, 12015319, 22761861, 27924024, 18503552, 17202159 and 2 more
- PIGU (phosphatidylinositol glycan anchor biosynthesis class U): chromatin immunoprecipitation assay, inferred by curator [GTRD, ORegAnno, PAZAR, TRED]; PMID 17202159, 18971253, 27924024, 26578589
- POLR2C: chromatin immunoprecipitation assay, inferred by curator [GTRD, ReMap, TRED]; PMID 29126285, 27924024, 17202159
- DUT: chromatin immunoprecipitation assay, inferred by curator [GTRD, ReMap, TRED]; PMID 29126285, 27924024, 17202159
- NDUFA1: chromatin immunoprecipitation assay, inferred by curator [GTRD, ReMap, TRED]; PMID 29126285, 27924024, 17202159
- DEFA3: inferred by curator [TRED]; PMID 17202159
- RFC3: chromatin immunoprecipitation assay, inferred by curator [GTRD, ReMap, TRED]; PMID 29126285, 27924024, 17202159
- IL12RB1: chromatin immunoprecipitation assay, inferred by curator [GTRD, ORegAnno, PAZAR, TRED]; PMID 17202159, 18971253, 27924024, 26578589
- SLX4: chromatin immunoprecipitation assay, inferred by curator [GTRD, ORegAnno, PAZAR, ReMap, TRED]; PMID 29126285, 26578589, 18971253, 27924024, 17202159
- HK1: chromatin immunoprecipitation assay, inferred by curator [GTRD, TRED]; PMID 27924024, 17202159
- OXTR: chromatin immunoprecipitation assay, inferred by curator [GTRD, TRED]; PMID 27924024, 17202159
- MAPK8: chromatin immunoprecipitation assay, inferred by curator [GTRD, ORegAnno, PAZAR, ReMap, TRRUST]; PMID 29126285, 26578589, 18971253, 27924024, 20800677, 29087512
- BKGD: chromatin immunoprecipitation assay, inferred by curator [GTRD, ReMap, TRED]; PMID 29126285, 27924024, 17202159
- RACGAP1 (Rac GTPase activating protein 1): chromatin immunoprecipitation assay, inferred by curator [GTRD, HTRI, TFactS_via_DoRothea, TRRUST]; PMID 21886810, 22761861, 27924024, 29087512, 19015243, 22900683
- SAA2: chromatin immunoprecipitation assay, inferred by curator [GTRD, TRED]; PMID 27924024, 17202159
- STX3: chromatin immunoprecipitation assay, inferred by curator [GTRD, TRED]; PMID 27924024, 17202159
- REXO5: chromatin immunoprecipitation assay, inferred by curator [GTRD, ReMap, TRED]; PMID 29126285, 27924024, 17202159
- TMOD3: chromatin immunoprecipitation assay, inferred by curator [GTRD, ReMap, TRED]; PMID 29126285, 27924024, 17202159
- FBXL16: chromatin immunoprecipitation assay, inferred by curator [GTRD, ReMap, TFactS_via_DoRothea]; PMID 29126285, 22761861, 20043084, 27924024
- TFIP11: chromatin immunoprecipitation assay, inferred by curator [GTRD, ReMap, TRED]; PMID 29126285, 27924024, 17202159
- HLTF: chromatin immunoprecipitation assay, inferred by curator [GTRD, ReMap, TRED]; PMID 29126285, 27924024, 17202159
- SPCS1: chromatin immunoprecipitation assay, inferred by curator [GTRD, TRED]; PMID 27924024, 17202159
- ALDH1A1: chromatin immunoprecipitation assay, inferred by curator [GTRD, TRED]; PMID 27924024, 17202159
- WDR3: chromatin immunoprecipitation assay, inferred by curator [GTRD, ReMap, TRED]; PMID 29126285, 27924024, 17202159
- BMP8B: chromatin immunoprecipitation assay, inferred by curator [GTRD, ReMap, TRED]; PMID 29126285, 27924024, 17202159
- NAGK: chromatin immunoprecipitation assay, inferred by curator [GTRD, TRED]; PMID 27924024, 17202159
- TOP1: chromatin immunoprecipitation assay, inferred by curator [GTRD, ReMap, TFactS_via_DoRothea, TRED]; PMID 29126285, 22761861, 27924024, 17202159, 7734951
- MUC4: inferred by curator [ORegAnno, PAZAR, TRRUST]; PMID 29087512, 18971253, 22537161, 26578589
- ATG4A: chromatin immunoprecipitation assay, inferred by curator [GTRD, ReMap, TFactS_via_DoRothea]; PMID 22761861, 29126285, 27924024, 19657746
- FOXM1: chromatin immunoprecipitation assay, inferred by curator [GTRD, ReMap, TRRUST]; PMID 29087512, 29126285, 27924024, 21518729
- RPL31: chromatin immunoprecipitation assay, inferred by curator [GTRD, TRED]; PMID 27924024, 17202159
- SLC35G1: chromatin immunoprecipitation assay, inferred by curator [GTRD, ORegAnno, PAZAR, ReMap, TRED]; PMID 29126285, 26578589, 18971253, 27924024, 17202159
- MXI1: chromatin immunoprecipitation assay, inferred by curator [GTRD, ORegAnno, PAZAR, TRED]; PMID 17202159, 18971253, 27924024, 26578589
- NDC1: chromatin immunoprecipitation assay, inferred by curator [GTRD, ORegAnno, PAZAR, TRED]; PMID 17202159, 18971253, 27924024, 26578589
- SRXN1 (sulfiredoxin 1): chromatin immunoprecipitation assay, inferred by curator [GTRD, ReMap, TRED]; PMID 29126285, 27924024, 17202159
- ALOX5AP: inferred by curator [ORegAnno, PAZAR, TRED]; PMID 17202159, 18971253, 26578589
- MDM2: chromatin immunoprecipitation assay, inferred by curator [GTRD, ReMap, TFactS_via_DoRothea, TRRUST]; PMID 29126285, 20837136, 22761861, 27924024, 29087512
- DUSP11: chromatin immunoprecipitation assay, inferred by curator [GTRD, ReMap, TRED]; PMID 29126285, 27924024, 17202159
- RAD18: chromatin immunoprecipitation assay, inferred by curator [GTRD, ORegAnno, PAZAR, ReMap, TRED]; PMID 29126285, 26578589, 18971253, 27924024, 17202159
- ZFC3H1 (zinc finger C3H1-type containing): chromatin immunoprecipitation assay, inferred by curator [GTRD, TRED]; PMID 27924024, 17202159
- KISS1: chromatin immunoprecipitation assay, inferred by curator [GTRD, TRED]; PMID 27924024, 17202159
- ANKRD26: chromatin immunoprecipitation assay, inferred by curator [GTRD, ReMap, TRED]; PMID 29126285, 27924024, 17202159
- LYPLAL1: chromatin immunoprecipitation assay, inferred by curator [GTRD, ORegAnno, PAZAR, ReMap, TRED]; PMID 29126285, 26578589, 18971253, 27924024, 17202159
- PALB2: chromatin immunoprecipitation assay, inferred by curator [GTRD, ReMap, TRED]; PMID 29126285, 27924024, 17202159
- PALD1: chromatin immunoprecipitation assay, inferred by curator [GTRD, ORegAnno, PAZAR, ReMap, TRED]; PMID 29126285, 26578589, 18971253, 27924024, 17202159
- ABCB1: chromatin immunoprecipitation assay, inferred by curator [GTRD, TRRUST]; PMID 23542036, 29087512, 27924024
- XRCC1: chromatin immunoprecipitation assay, inferred by curator [GTRD, TFactS_via_DoRothea, TRRUST]; PMID 22761861, 19031698, 29087512, 27924024
- CALR: chromatin immunoprecipitation assay, inferred by curator [GTRD, ReMap, TRED]; PMID 29126285, 27924024, 17202159
- PRKDC: chromatin immunoprecipitation assay, inferred by curator [GTRD, ORegAnno, PAZAR, ReMap, TRED]; PMID 29126285, 26578589, 18971253, 27924024, 17202159
- ACTR5: chromatin immunoprecipitation assay, inferred by curator [GTRD, ReMap, TRED]; PMID 29126285, 27924024, 17202159
- CLDN5: chromatin immunoprecipitation assay, inferred by curator [GTRD, ORegAnno, PAZAR, TRED]; PMID 17202159, 18971253, 27924024, 26578589
- GPX4: chromatin immunoprecipitation assay, inferred by curator [GTRD, ReMap, TRED]; PMID 29126285, 27924024, 17202159
- DAPK2 (death associated protein kinase 2): chromatin immunoprecipitation assay, inferred by curator [GTRD, TFactS_via_DoRothea, TRRUST]; PMID 22761861, 29087512, 27924024, 18521079
- CCDC93: chromatin immunoprecipitation assay, inferred by curator [GTRD, ReMap, TRED]; PMID 29126285, 27924024, 17202159
- PIGB: chromatin immunoprecipitation assay, inferred by curator [GTRD, ReMap, TRED]; PMID 29126285, 27924024, 17202159
- LPGAT1: chromatin immunoprecipitation assay, inferred by curator [GTRD, ReMap, TRED]; PMID 29126285, 27924024, 17202159
- TAF5L: chromatin immunoprecipitation assay, inferred by curator [GTRD, ORegAnno, PAZAR, ReMap, TRED]; PMID 29126285, 26578589, 18971253, 27924024, 17202159
- NIP7: chromatin immunoprecipitation assay, inferred by curator [GTRD, ReMap, TRED]; PMID 29126285, 27924024, 17202159
- BIK (BCL2 interacting killer): chromatin immunoprecipitation assay, inferred by curator [GTRD, TRED]; PMID 27924024, 17202159
- CDH5: chromatin immunoprecipitation assay, inferred by curator [GTRD, ORegAnno, PAZAR, TRED]; PMID 17202159, 18971253, 27924024, 26578589
- GJC1: chromatin immunoprecipitation assay, inferred by curator [GTRD, TRED]; PMID 27924024, 17202159
- PFAS: chromatin immunoprecipitation assay, inferred by curator [GTRD, ReMap, TRED]; PMID 29126285, 27924024, 17202159
- IL1A: chromatin immunoprecipitation assay, inferred by curator [GTRD, ReMap, TRED]; PMID 29126285, 27924024, 17202159
- CHST15: chromatin immunoprecipitation assay, inferred by curator [GTRD, ReMap, TRED]; PMID 29126285, 27924024, 17202159
- DPCD: chromatin immunoprecipitation assay, inferred by curator [GTRD, ReMap, TRED]; PMID 29126285, 27924024, 17202159
- ERCC5: chromatin immunoprecipitation assay, inferred by curator [GTRD, TRRUST]; PMID 29087512, 27924024, 17893230
- BRCA1: chromatin immunoprecipitation assay, inferred by curator [FANTOM4_via_DoRothEA, GTRD, HTRI, ReMap, TFactS_via_DoRothea, TRRUST]; PMID 29126285, 16357170, 23285190, 20068145, 20211142, 19466541 and 7 more
- BTG4: chromatin immunoprecipitation assay, inferred by curator [GTRD, ReMap, TRED]; PMID 29126285, 27924024, 17202159
- GRAMD4: chromatin immunoprecipitation assay, inferred by curator [GTRD, TRED]; PMID 27924024, 17202159
- CTNND2: chromatin immunoprecipitation assay, inferred by curator [GTRD, ORegAnno, PAZAR, ReMap, TFactS_via_DoRothea]; PMID 18302937, 29126285, 26578589, 22761861, 18971253, 27924024
- DIRAS3: chromatin immunoprecipitation assay, inferred by curator [GTRD, HTRI, TFactS_via_DoRothea, TRRUST]; PMID 16638845, 16757345, 22761861, 27924024, 16158053, 29087512 and 2 more
- RRP1B: chromatin immunoprecipitation assay, inferred by curator [GTRD, ORegAnno, PAZAR, ReMap, TFactS_via_DoRothea, TRRUST]; PMID 29126285, 20040599, 26578589, 22761861, 18971253, 27924024 and 1 more
- MEMO1: chromatin immunoprecipitation assay, inferred by curator [GTRD, ORegAnno, PAZAR, ReMap, TRED]; PMID 29126285, 26578589, 18971253, 27924024, 17202159
- NDUFA7: chromatin immunoprecipitation assay, inferred by curator [GTRD, ReMap, TRED]; PMID 29126285, 27924024, 17202159
- UHRF1 (ubiquitin like with PHD and ring finger domains 1): chromatin immunoprecipitation assay, inferred by curator [GTRD, PAZAR, TRRUST]; PMID 15361834, 18971253, 27924024, 12838312, 29087512, 23023523
- AARS1: chromatin immunoprecipitation assay, inferred by curator [GTRD, ORegAnno, PAZAR, ReMap, TRED]; PMID 29126285, 26578589, 18971253, 27924024, 17202159
- DNAAF2: chromatin immunoprecipitation assay, inferred by curator [GTRD, ReMap, TRED]; PMID 29126285, 27924024, 17202159
- GAB2: chromatin immunoprecipitation assay, inferred by curator [GTRD, ReMap, TFactS_via_DoRothea]; PMID 22761861, 15574337, 29126285, 27924024
- ATG4D (autophagy related 4D cysteine peptidase): chromatin immunoprecipitation assay, inferred by curator [GTRD, ReMap, TFactS_via_DoRothea]; PMID 22761861, 29126285, 27924024, 19657746
- TP73: chromatin immunoprecipitation assay, inferred by curator [GTRD, IntAct_via_DoRothEA, ORegAnno, PAZAR, ReMap, TFactS_via_DoRothea, TRED, TRRUST]; PMID 19249677, 17980704, 29126285, 24234451, 12766778, 19363520 and 10 more
- UTRN: chromatin immunoprecipitation assay, inferred by curator [GTRD, ORegAnno, PAZAR, ReMap, TRED]; PMID 29126285, 26578589, 18971253, 27924024, 17202159
- VCP: chromatin immunoprecipitation assay, inferred by curator [GTRD, ORegAnno, PAZAR, TRED]; PMID 17202159, 18971253, 27924024, 26578589
- BCL10: chromatin immunoprecipitation assay, inferred by curator [GTRD, TRED]; PMID 27924024, 17202159
- N4BP2L1: chromatin immunoprecipitation assay, inferred by curator [GTRD, TRED]; PMID 27924024, 17202159
- JUN: chromatin immunoprecipitation assay, inferred by curator [GTRD, ReMap, TFactS_via_DoRothea]; PMID 11799067, 22761861, 29126285, 27924024
- YY1: chromatin immunoprecipitation assay, inferred by curator [GTRD, ReMap, TFactS_via_DoRothea]; PMID 22761861, 16918502, 29126285, 27924024
- MED17: chromatin immunoprecipitation assay, inferred by curator [GTRD, ReMap, TRED]; PMID 29126285, 27924024, 17202159
- TMEM132A (transmembrane protein 132A): chromatin immunoprecipitation assay, inferred by curator [GTRD, ORegAnno, PAZAR, ReMap, TRED]; PMID 29126285, 26578589, 18971253, 27924024, 17202159
- ETV4: chromatin immunoprecipitation assay, inferred by curator [GTRD, ORegAnno, PAZAR, TRRUST]; PMID 18687701, 26578589, 18971253, 27924024, 29087512
- CDKN1C: chromatin immunoprecipitation assay, inferred by curator [GTRD, ReMap, TFactS_via_DoRothea, TRRUST]; PMID 29126285, 20106982, 22761861, 27924024, 17173074, 29087512
- ARHGAP36: inferred by curator [TRED]; PMID 17202159
- NDC80: chromatin immunoprecipitation assay, inferred by curator [GTRD, ReMap, TRED]; PMID 29126285, 27924024, 17202159
- BLVRA (biliverdin reductase A): chromatin immunoprecipitation assay, inferred by curator [GTRD, ORegAnno, PAZAR, ReMap, TRED]; PMID 29126285, 26578589, 18971253, 27924024, 17202159
- SEZ6L2: chromatin immunoprecipitation assay, inferred by curator [GTRD, ORegAnno, PAZAR, ReMap, TRED]; PMID 29126285, 26578589, 18971253, 27924024, 17202159
- DUSP4: chromatin immunoprecipitation assay, inferred by curator [GTRD, ORegAnno, PAZAR, ReMap, TRED]; PMID 29126285, 26578589, 18971253, 27924024, 17202159
- ADAMTS14: chromatin immunoprecipitation assay, inferred by curator [GTRD, ReMap, TRED]; PMID 29126285, 27924024, 17202159
- FOXA2: chromatin immunoprecipitation assay, inferred by curator [GTRD, ORegAnno, PAZAR, ReMap, TRED]; PMID 29126285, 26578589, 18971253, 27924024, 17202159
- ERH (ERH mRNA splicing and mitosis factor): chromatin immunoprecipitation assay, inferred by curator [GTRD, ReMap, TRED]; PMID 29126285, 27924024, 17202159
- OCA2: chromatin immunoprecipitation assay, inferred by curator [GTRD, ORegAnno, PAZAR, TRED]; PMID 17202159, 18971253, 27924024, 26578589
- HBZ: inferred by curator [TRED]; PMID 17202159
- ITGAL: chromatin immunoprecipitation assay, inferred by curator [GTRD, ORegAnno, PAZAR, TRED]; PMID 17202159, 18971253, 27924024, 26578589
- CDK11B: chromatin immunoprecipitation assay, inferred by curator [GTRD, ReMap, TRED]; PMID 29126285, 27924024, 17202159
- PLK4: chromatin immunoprecipitation assay, inferred by curator [GTRD, ReMap, TFactS_via_DoRothea]; PMID 22761861, 18439978, 29126285, 27924024
- MCM3 (minichromosome maintenance complex component 3): chromatin immunoprecipitation assay, inferred by curator [GTRD, ReMap, TRED]; PMID 29126285, 27924024, 17202159
- KCNG4: chromatin immunoprecipitation assay, inferred by curator [GTRD, ORegAnno, PAZAR, ReMap, TRED]; PMID 29126285, 26578589, 18971253, 27924024, 17202159
- PFN2 (profilin 2): chromatin immunoprecipitation assay, inferred by curator [GTRD, TRED]; PMID 27924024, 17202159
- ATG12: chromatin immunoprecipitation assay, inferred by curator [GTRD, ReMap, TFactS_via_DoRothea]; PMID 22761861, 29126285, 27924024, 19657746
- NDUFAF6: chromatin immunoprecipitation assay, inferred by curator [GTRD, ORegAnno, PAZAR, ReMap, TRED]; PMID 29126285, 26578589, 18971253, 27924024, 17202159
- NOX4: chromatin immunoprecipitation assay, inferred by curator [GTRD, TRRUST]; PMID 18554521, 29087512, 27924024
- CFAP263: chromatin immunoprecipitation assay, inferred by curator [GTRD, TRED]; PMID 27924024, 17202159
- BORA: chromatin immunoprecipitation assay, electrophoretic mobility shift assay, inferred by curator [GTRD, HTRI, ReMap]; PMID 15033491, 29126285, 22900683, 27924024
- ENAH: chromatin immunoprecipitation assay, inferred by curator [GTRD, ReMap, TRED]; PMID 29126285, 27924024, 17202159
- MMUT: chromatin immunoprecipitation assay, inferred by curator [GTRD, ReMap, TRED]; PMID 29126285, 27924024, 17202159
- H2AC18;H2AC19: chromatin immunoprecipitation assay, inferred by curator [GTRD, ReMap, TRED]; PMID 29126285, 27924024, 17202159
- PIH1D1 (PIH1 domain containing 1): chromatin immunoprecipitation assay, inferred by curator [GTRD, ReMap, TRED]; PMID 29126285, 27924024, 17202159
- VMP1: chromatin immunoprecipitation assay, inferred by curator [GTRD, ORegAnno, PAZAR, ReMap, TRED]; PMID 29126285, 26578589, 18971253, 27924024, 17202159
- ZCCHC8: chromatin immunoprecipitation assay, inferred by curator [GTRD, ReMap, TRED]; PMID 29126285, 27924024, 17202159
- CCND1: chromatin immunoprecipitation assay, inferred by curator [GTRD, ORegAnno, PAZAR, ReMap, TFactS_via_DoRothea, TRED, TRRUST]; PMID 7929342, 20655656, 29126285, 8618861, 26578589, 20220142 and 10 more
- ABCB10: chromatin immunoprecipitation assay, inferred by curator [GTRD, ReMap, TRED]; PMID 29126285, 27924024, 17202159
- NCOA3: chromatin immunoprecipitation assay, inferred by curator [GTRD, ORegAnno, PAZAR, ReMap, TFactS_via_DoRothea]; PMID 29126285, 26578589, 16916939, 22761861, 18971253, 27924024
- PTPN7: chromatin immunoprecipitation assay, inferred by curator [GTRD, TRED]; PMID 27924024, 17202159
- HMGN4: chromatin immunoprecipitation assay, inferred by curator [GTRD, ReMap, TRED]; PMID 29126285, 27924024, 17202159
- AGER: chromatin immunoprecipitation assay, inferred by curator [GTRD, TRED]; PMID 27924024, 17202159
- MRPL42: chromatin immunoprecipitation assay, inferred by curator [GTRD, ReMap, TRED]; PMID 29126285, 27924024, 17202159
- SLC28A1: inferred by curator [TRED]; PMID 17202159
- NUCLEOLIN (nucleolin multifunctional protein): chromatin immunoprecipitation assay, inferred by curator [GTRD, ReMap, TRED]; PMID 29126285, 27924024, 17202159
- ZMYM5: chromatin immunoprecipitation assay, inferred by curator [GTRD, ReMap, TRED]; PMID 29126285, 27924024, 17202159
- ZNF292: chromatin immunoprecipitation assay, inferred by curator [GTRD, ORegAnno, PAZAR, ReMap, TRED]; PMID 29126285, 26578589, 18971253, 27924024, 17202159
- CD2AP: chromatin immunoprecipitation assay, inferred by curator [GTRD, ORegAnno, PAZAR, ReMap, TRRUST]; PMID 29126285, 22880102, 26578589, 18971253, 27924024, 29087512
- XPNPEP1 (X-prolyl aminopeptidase 1): chromatin immunoprecipitation assay, inferred by curator [GTRD, ReMap, TRED]; PMID 29126285, 27924024, 17202159
- PSMA4: chromatin immunoprecipitation assay, inferred by curator [GTRD, ReMap, TRED]; PMID 29126285, 27924024, 17202159
- EIF4A3: chromatin immunoprecipitation assay, inferred by curator [GTRD, ReMap, TRED]; PMID 29126285, 27924024, 17202159
- ATG9A: chromatin immunoprecipitation assay, inferred by curator [GTRD, ReMap, TFactS_via_DoRothea]; PMID 22761861, 29126285, 27924024, 19657746
- RPL36A: chromatin immunoprecipitation assay, inferred by curator [GTRD, ReMap, TRED]; PMID 29126285, 27924024, 17202159
- MAP2K6: chromatin immunoprecipitation assay, inferred by curator [GTRD, ORegAnno, PAZAR, TRED]; PMID 17202159, 18971253, 27924024, 26578589
- USB1: chromatin immunoprecipitation assay, inferred by curator [GTRD, TRED]; PMID 27924024, 17202159
